# L-pipecolate oxidase activity

Organism: Aspergillus nidulans FGSC A4
Source: Gene Ontology annotations
Aspect: molecular function
Evidence codes: IBA biological aspect of ancestor

Catalysis of the reaction: L-pipecolate + O2 = 2,3,4,5-tetrahydropyridine-2-carboxylate + H2O2 + H+. Delta1-piperideine-6-carboxylate is also known as 2,3,4,5-tetrahydropyridine-2-carboxylate.

Genes annotated directly (3):
- ANIA_02786 (NAD(P)/FAD-dependent oxidoreductase): enables, IBA
- ANIA_04975 (FAD-dependent oxidoreductase): enables, IBA
- ANIA_08657 (NAD(P)/FAD-dependent oxidoreductase): enables, IBA

Identifier: GO:0050031
Parent terms: is a oxidoreductase activity, acting on the CH-NH group of donors, oxygen as acceptor
